DEAF1 (DEAF1 transcription factor)
Homo sapiens, ChEA3 tissue library, other lower GI

Content: genes co-expressed with the factor in samples of this tissue

Co-expressed genes (300):
TRPT1, NME4, POLR2J, SMG9, THOC6, SPOUT1, SRP14, BSCL2, EMX2, COMMD4, DYNLL1, SELENOW, PTOV1, TUBGCP2, MRPL41, GPS1, ATP5MF, SURF6, COX7C, MGMT, FAM234A, GNB2, RPS28, TMA7, PDAP1,
ELOB, SERF2, XRCC1, TECR, FOXRED1, SSNA1, MZT2B, WDR13, RPL37, UBXN11, NDUFA2, NAA10, SLC2A4RG, COPE, ANAPC15, ANKRD54, GNG5, CDC37, COX6B1, DECR2, NDUFS5, NDUFA3, PSMG3, UCK1, HSPBP1,
RPL38, RPL27A, PFDN6, BCAP31, DYNLRB1, MYL6B, ZNHIT1, ATP5MG, TBCA, HIRIP3, NME3, STRA13, NDUFV3, TCF25, ATP13A1, ATP5IF1, THAP7, PET100, PNKD, PHPT1, PQBP1, DPM3, BLOC1S1, THAP4, PHLDA3,
C20orf96, PHYHD1, FKBP2, YIPF2, PFDN5, REXO4, RUVBL2, UBE2S, METTL26, NDUFC2-KCTD14, COA8, NUDC, ATP5F1D, TRMT112, RPL36, TMEM219, VPS28, NDUFA13, CHMP2A, TIMM8B, FKBP8, CLTA, HSF1, SYF2, AUP1,
GTF2F1, APRT, MCRS1, ID3, TADA3, RMND5B, TUBB4B, ATAD3A, PPP2R1A, RPS15, SF3B4, UQCRQ, MRPS26, RFX1, KIF22, CHLSN, KRI1, SSR4, PSMC5, FAU, TIMM17B, TRAPPC6A, PSMC3, ATP5MC1, NDUFB10,
SNU13, FMC1, KRTCAP2, SNRPD3, MRPS21, ATP5MC2, GFUS, HMOX2, CDK16, NAA38, MRPL55, NDUFB11, IDH3G, EDF1, RPP21, PPM1G, MZT2A, YDJC, NMRAL1, DDX41, TMEM258, MRPL57, ARL4D, ABCF1, SNRPA,
COPS6, NDUFC1, ENKD1, NR1H2, IFT22, ARF5, EIF2S2, C19orf53, COX4I1, OXLD1, BCL7C, CSNK2B, HNRNPM, SPPL2B, POLR2I, OTUB1, EMC4, TMEM223, CISD3, UBL7, MDK, ATRAID, ZFPL1, UQCR10, SHARPIN,
CCDC51, COX5B, SEM1, POLR2L, ATP6V1F, DYNC2I2, CHID1, CIAO3, MPG, CNPY3, BRICD5, TFPT, HMGN3, OST4, SLC75A1, COX7A2, RABGGTA, UQCC2, INO80B, AC016739.2, ISYNA1, TMEM205, RAD9A, RPL34, RPS21,
TRAPPC5, DCXR, PARK7, UQCC3, SPATS2, NDUFS8, EIF4EBP3, COX6A1, NDUFB8, SCAND1, BTF3, ROMO1, MIEN1, NDUFAF3, SPCS1, RPS19BP1, PDRG1, ARFIP2, CCDC174, ADRM1, NSDHL, ERP29, EBP, NDUFA11, PI4KB,
SLC25A1, ERGIC3, AURKAIP1, CETN2, TMEM256, LSM7, LRWD1, TMSB4XP4, TMA16, C11orf98, DRG2, ORAI2, PTRHD1, PFDN2, TOMM6, LAMTOR2, BRD4, TXNDC17, MRPL52, GADD45GIP1, CUTA, MRPL48, MIF, IFI27L1, NSA2,
SDF2L1, SPACA9, CPNE1, HMG20B, BOLA2B, ATP5ME, UQCR11, PSMB3, TPPP3, MRPL20, TUBG1, CIAO2B, TIMM44, GOLGA2, FAM32A, SNRNP27, BOP1, CENPB, UBXN6, MRPL28, AP4M1, H2AJ, RPL36AL, PSMD13, COXFA4,
LPCAT3, CORO1B, PMPCA, RPL26L1, OGFOD3, HINT1, UXT, VPS4A, XAB2, PRKCSH, LAMTOR4, RPL29, NENF, TOMM7, UFC1, RANBP1, DNAJC4, SAC3D1, ATP6V0B, CDK11B, PTDSS2, DHPS, THOP1, INTS11, PDCD5
